HDAC6-IN-3
Homo sapiens, Probes & Drugs

Targets (9):
- HDAC1 (histone deacetylase 1): biochemical pActivity 6.17
- HDAC10 (histone deacetylase 10): biochemical pActivity 6.43
- HDAC2 (histone deacetylase 2): biochemical pActivity 5.81
- HDAC3 (histone deacetylase 3): biochemical pActivity 6.88
- HDAC5 (histone deacetylase 5): biochemical pActivity 4.87
- HDAC6 (histone deacetylase 6): biochemical pActivity 7.7
- HDAC8 (histone deacetylase 8): biochemical pActivity 6.68
- MAOA (monoamine oxidase A): cellular pActivity 6.1
- MAOB (monoamine oxidase B): cellular pActivity 4.17
